GOMF_GLUCOKINASE_ACTIVITY
Homo sapiens, MSigDB 2026.2.Hs, GO molecular function

glucokinase activity

Exact source: GO:0004340

Members (5):
- HK2 (hexokinase 2)
- HK3 (hexokinase 3)
- GCK (glucokinase)
- HKDC1 (hexokinase domain containing 1)
- HK1 (hexokinase 1)
